Gene set: Medial preoptic nucleus, lateral part
Species: Mus musculus
Database: Enrichr library Allen Brain Atlas
Set type: genes expressed above or below the brain average in a brain structure
Resource: http://www.brain-map.org/

Up-regulated or higher (301):
Tril, Oxt, Ctdsp1, Trh, Zfp57, Ttll4, N4bp2l1, Tac2, Alpk3, Scg2, Nxph3, Hs6st2, Crim1, Prmt2, Pnma8b, Atoh1, Nipal4, Mknk1, Akr1b10, Nudcd2, Obscn, Gabrq, Ms4a5, Sgo2a, Insl5,
Nlrp5, Chst3, Klhl15, Frmpd2, Castor1, Myo15a, Trabd, Vgf, Inhbe, C17ORF80, Jmjd8, Ddc, Ube3a, Acvrl1, Cfb, Awat1, Smtnl2, Pitpnm1, Ctxn2, Plcb2, Chtf18, Dync2h1, Erp29, Podxl2, Brd8,
Gpx3, Zbtb5, Igbp1, Slc14a2, Rp1l1, Ankrd34a, Ulk3, Oit3, Tmem176a, Gnb3, Epm2aip1, Taf6, Armc10, Dntt, Hand1, Neu3, Efna5, Ift81, G6pc1, Prpf3, Rorb, Col15a1, Krt17, Slc6a16, Alppl2,
Slc5a11, Tex22, Chd1l, Bub3, Kprp, Ncr1, Ipo9, Spcs2, Bsdc1, Ngb, Itih3, Pcsk1n, Ccn4, Sigirr, Gdpd2, Asb2, Galr1, Vipr2, Slc37a1, FAM127C, Gnb2, Foxl1, Arl5b, Cd99l2, Tmem89,
Ddx19b, Ctsk, Vax1, AW554918, Derl3, Lhx1, Adam30, Hoxa7, Thsd1, Taar5, Itgb7, Cdhr2, Usp11, Mpo, Pcdh8, Hsd17b13, Dgkk, Cyp26a1, Apba3, Zdbf2, Krt14, Eef1a1, Surf4, Otp, Casp3,
ZNF362, Dcxr, Galns, Slc67a1, Get1, Esr1, Ing5, Nfkbid, Dlx1, Prpsap1, Mesd, Awat2, Klf4, Sell, Mamstr, Spink5, C14ORF180, Slc38a10, Rxfp3, Arvcf, Map3k11, Rbbp6, Fbxo10, Dppa4, Crtc3,
Duoxa1, Grtp1, Mrgpre, Rhbdf1, Sdf4, Ddx39b, Cdc7, SERPINA1, Rabif, Etfa, Syt10, Tgm4, Rnf186, Mnt, Fscn2, Arg1, Abcd3, Marcksl1, Mettl22, Maged1, Ssbp4, Gtf2h2, Gpc3, Tmem161b, Cadm1,
Il27ra, Arhgap27, Ffar3, Pgr, Klhl36, Kcnk16, Map3k15, Atxn7l3b, Zmym3, Npr2, Exoc3l2, Rftn1, Prpsap2, Glg1, Ppp2r5d, Blcap, Pcdh17, Avp, Rtl3, Cybb, Gjd4, Ppwd1, Dlgap5, Mttp, Abcb7,
Arl10, Pkd1, Srsf2, Calcr, REG1B, Hoxa10, Nr2f2, Nts, Tfcp2, Anks4b, Donson, Ripply3, Lancl1, Cebpe, Nlrx1, Gpr50, Mlc1, Tbc1d10c, Adhfe1, Rnase13, Col9a2, Ascl1, Tmem190, Usp27x, Fstl5,
Gemin5, Ttc24, Hesx1, Spmap2, Rarres2, Fcrla, Cnn2, Peg10, Arl4a, Rfxank, Rpl8, Idh2, Senp7, Nnat, C5ORF42, Ptpro, Anapc4, Derl2, Rgs16, Nipsnap3a, Zcchc12, Abcb10, Rpl3l, Sbsn, Rnpc3,
Tmem234, Catsperb, Cspp1, Sdc2, Gal, Wbp1, S100pbp, Ankrd2, Tut1, Bag2, Fcer1g, Epcam, P3h3, Canx, Fermt1, Trpc5, Reg4, Tm4sf20, Ar, Mpzl2, Pbx1, Eps8l1, Erg, Gpr101, Mettl1,
Eid2b, Hsd3b7, Bysl, Ndn, Adgrg1, Unk, Fkbp6, Pla2g10, Sod3, Prg3, KIAA1024L, Odad4, Magel2, Atxn2l, Igfbpl1, Ccnj, Cln3, Dhcr7, Actrt2, Arhgap36, Tcea2, Rwdd2a, Cpsf4l, Kcne4, Dnajb4,
Scml4

Down-regulated or lower (300):
Gnb5, Pgap6, Or51i1, Pccb, Adamts17, Gpr158, Herpud2, Mlxip, Smad1, C4ORF50, Zfp382, Arhgef37, Dapk3, Map1lc3a, Rhou, Cdk5, Upk1a, Svil, Hnrnpa2b1, Atpaf1, Tlk2, Dcaf5, Ppp1r14b, C1ORF216, Sec14l4,
Gopc, Igf1r, PTPN20B, Irag2, Trappc3, Stag1, Rlim, Shisa4, Psmc1, Pygo2, Eif2b3, Trak1, Lrig2, Ppp1r3a, Prrt3, Dna2, Gtf2e1, Acvr1, Pyroxd1, Zbtb35, Kcnj11, Nkiras1, Snf8, Styk1, Rapgef2,
Agap3, Scnn1b, pc, Cplx3, Eno1, Cenatac, Hoxc5, Ankrd7, Jag1, Triobp, Cytl1, Ube2g1, Zbtb26, Thap12, Mphosph9, Noxo1, Coq3, ZNF35, Acad11, ZNF180, Ncoa1, Ints6l, Ccdc33, Cep76, Zbtb10,
Kif6, Arl6ip4, Slc6a8, Ncapd3, Mtpap, Cisd3, Mecr, Atp8b3, Cyb561, Gk5, Rab3ip, Pars2, Vma12, Zmat3, Hecw1, Rwdd1, Pcdha12, Rspo4, Agps, Actl6a, Pcdhb3, Gpr135, Nom1, Erbin, Kazald1,
Fbrsl1, Bap1, Tigd5, Ncapd2, Eny2, Acbd5, Cog6, Sae1, Ndc80, Ppp1r3d, Mbd1, Inpp5e, C1ORF131, Kdm4c, Pds5a, St3gal6, Atp5mg, C1qtnf5, Mthfs, Uevld, Klhl30, Cep72, C8a, Btbd1, Cgn,
Otop3, Slc37a4, Dmgdh, Nuak2, Uros, Rapgef5, Cul9, C4ORF19, Lats2, C15ORF59, Heg1, Dhx29, Togaram1, Psmd9, Cbl, Prpf40b, Wfdc8, Rcbtb1, Acp3, Ipmk, Preb, Wasf3, Timm8a1, Fstl4, Rdm1,
Apobec4, Ufd1, Gna14, Hexa, Tas2r131, Plcz1, Mthfd2l, Ttc21a, Mrpl44, Oxr1, Pfas, Krt222, Evx2, C2cd3, Nxph1, Ttc39b, Epha8, Tspan5, Polg, Pde7a, Odad1, Fam151b, Acox3, Slc29a2, Dcaf6,
Nudt12, Hsd17b1, Ndp, CYP4A11, Fam131b, Trim50, Cfap57, Slc34a3, Pin4, Asap1, Rab34, Tfec, C11ORF87, Smc2, Nck1, Poldip2, Hcfc1r1, OR7A17, Tomm22, Wdr75, Elp4, Sfxn4, C5ORF28, EIF2S3, Bzw2,
CCT8L2, Dph1, Mrpl3, Ndufb3, Rnf166, Lmnb1, Eid2, Ugt1a6a, Fiz1, Ypel4, Pcdhga2, Paqr9, Ubac1, Kpna2, Commd9, C1ORF27, Gpr12, Zfp62, Tmem184c, Pacrg, Tm4sf1, Tbl1xr1, Tob2, Pan2, Tmem81,
Kansl1l, Zc3h4, Sh3pxd2a, Cacng7, Tank, Onecut2, Kif20a, Fndc5, Sun2, Dpp7, Tsnaxip1, Mme, Rpusd3, Glrx5, Pdss2, Foxo4, Sowahd, Prss36, Zfp93, C1ORF159, Il36g, Uspl1, Glcci1, Golim4, Nt5c1a,
C9ORF135, Mrpl16, Dnaaf10, Cndp2, P3h2, Ntng2, Cdk5rap2, Wwp1, Notch1, Hdac1, ZNF174, Ccdc43, Abt1, Cox7a1, Gpr152, Sgo1, Mreg, Shmt2, Bag5, C1ORF111, Soat1, ZNF559-ZNF177, Epn3, Cps1, Stk39,
Trim33, Ccdc7a, Klhdc7a, Hoxd1, Ccdc66, Pde3a, Dexi, Gzmk, Lig4, Tsen54, Fcer1a, Man2a1, Zdhhc24, Rxfp4, Usp5, Stbd1, Fut2, Cdk14, Slc25a26, Sclt1, C2ORF69, Ehbp1, Zfp212, Coasy, Prkd2
